# IL2VR

Organism: Caenorhabditis elegans
Source: Alliance of Genome Resources curated wild-type expression

Inner labial neuron

Genes expressed here (71):
- sox-2 (HMG box domain-containing protein;Transcription factor sox-2): (Nematoda Life Stage, RNA in situ) PMID:26153233; (Nematoda Life Stage, in situ reporter) PMID:26341465
- tcl-2 (T-cell defective protein 2): (Nematoda Life Stage, in situ reporter) PMID:12679102
- daf-37 (G-protein coupled receptor daf-37): (Nematoda Life Stage, in situ reporter) PMID:22665789
- osm-6 (Intraflagellar transport protein 52 C-terminal domain-containing protein): (Nematoda Life Stage, in situ reporter) PMID:9475731
- dop-6 (G-protein coupled receptors family 1 profile domain-containing protein): (Nematoda Life Stage, in situ reporter) PMID:27984591; (Nematoda Life Stage, in situ reporter) PMID:33378642
- exc-7 (RRM domain-containing protein): (newly molted young adult hermaphrodite Ce, expression assay) PMID:32550450
- osm-3 (Osmotic avoidance abnormal protein 3): (Nematoda Life Stage, in situ reporter) PMID:7714894
- clhm-1 (Calcium homeostasis modulator protein): (Nematoda Life Stage, in situ reporter) PMID:23884934
- ceh-88 (Homeobox domain-containing protein): (L4 larva Ce, in situ reporter) PMID:32814896
- srg-5 (Serpentine receptor class gamma-5): (Nematoda Life Stage, in situ reporter) PMID:29293491
- des-2 (Acetylcholine receptor DES-2-like protein;Acetylcholine receptor subunit alpha-type des-2): (Nematoda Life Stage, in situ reporter) PMID:9860996
- daf-19 (RFX-like transcription factor daf-19): (Nematoda Life Stage, in situ reporter) PMID:20923979
- ceh-30 (Homeobox protein ceh-30): (L4 larva Ce, in situ reporter) PMID:32814896
- efn-2 (Ephrin RBD domain-containing protein): (Nematoda Life Stage, in situ reporter) PMID:23979582
- npr-5 (G-protein coupled receptors family 1 profile domain-containing protein): (Nematoda Life Stage, in situ reporter) PMID:19356718
- lgc-53 (Neur_chan_memb domain-containing protein): (Nematoda Life Stage, in situ reporter) PMID:27984591
- rab-28 (Ras-related protein Rab-28): (Nematoda Life Stage, in situ reporter) PMID:32101165
- unc-5 (Netrin receptor unc-5): (Nematoda Life Stage, in situ reporter) PMID:10631179
- che-2 (WD_REPEATS_REGION domain-containing protein): (Nematoda Life Stage, in situ reporter) PMID:10518500
- cil-7 (CILiary localization): (Nematoda Life Stage, in situ reporter) PMID:26041936
- unc-39 (Homeobox protein unc-39): (Nematoda Life Stage, in situ reporter) PMID:33378642
- srab-12 (Serpentine Receptor, class AB (class A-like)): (Nematoda Life Stage, in situ reporter) PMID:15618405
- cha-1 (Choline O-acetyltransferase): (Nematoda Life Stage, in situ reporter) PMID:24353061
- ceh-39 (Homeobox protein ceh-39): (L4 larva Ce, in situ reporter) PMID:32814896
- ceh-48 (One cut domain family member): (L4 larva Ce, in situ reporter) PMID:32814896
- unc-86 (Transcription factor unc-86): (L4 larva Ce, expression assay) PMID:32814896; (Nematoda Life Stage, immunohistochemistry) PMID:2257628; 1 more
- osm-9 (Ion transport domain-containing protein): (Nematoda Life Stage, in situ reporter) PMID:9334401
- srr-7 (Gustatory receptor): (Nematoda Life Stage, in situ reporter) PMID:29293491
- ccpp-1 (Cytosolic carboxypeptidase 1): (Nematoda Life Stage, in situ reporter) PMID:21982591
- gcy-19 (Guanylate cyclase): (Nematoda Life Stage, in situ reporter) PMID:16547101
- egl-2 (Potassium voltage-gated channel protein eag): (Nematoda Life Stage, in situ reporter) PMID:10559392
- ddn-1 (Protein containing ALS2cr12 (ALS2CR12) signature): (Nematoda Life Stage, in situ reporter) PMID:29301909
- ncr-1 (NPC intracellular cholesterol transporter 1 homolog 1): (Nematoda Life Stage, in situ reporter) PMID:15509773
- arrd-4 (Arrestin C-terminal-like domain-containing protein): (Nematoda Life Stage, in situ reporter) PMID:33378642
- pnc-1 (nicotinamidase): (Nematoda Life Stage, in situ reporter) PMID:24753121
- cfi-1 (AT-rich interactive domain-containing protein cfi-1): (Nematoda Life Stage, immunohistochemistry) PMID:11959845
- ceh-44 (Homeobox protein cut-like ceh-44): (L4 larva Ce, expression assay) PMID:32814896
- unc-9 (Innexin;Innexin unc-9): (Nematoda Life Stage, in situ reporter) PMID:19621339
- ceh-58 (Homeobox domain-containing protein): (L4 larva Ce, expression assay) PMID:32814896
- dyf-3 (Clusterin-associated protein 1 homolog): (Nematoda Life Stage, in situ reporter) PMID:15713455
- daf-25 (Dauer abnormal formation protein 25): (Nematoda Life Stage, in situ reporter) PMID:21124868
- dop-3 (Dopamine receptor 3): (Nematoda Life Stage, in situ reporter) PMID:33378642
- mapk-15 (Mitogen-activated protein kinase 15): (Nematoda Life Stage, in situ reporter) PMID:28745435; (Nematoda Life Stage, in situ reporter) PMID:29301909
- klp-6 (Kinesin-like protein): (Nematoda Life Stage, in situ reporter) PMID:33378642; (Nematoda Life Stage, in situ reporter) PMID:15753033
- srh-71 (Serpentine Receptor, class H): (Nematoda Life Stage, in situ reporter) PMID:29293491
- daf-1 (Cell surface receptor daf-1): (Nematoda Life Stage, in situ reporter) PMID:10887089
- ceh-21 (Homeobox protein ceh-21): (L4 larva Ce, in situ reporter) PMID:32814896
- tba-6 (Tubulin alpha chain): (Nematoda Life Stage, in situ reporter) PMID:20421600
- ceh-82 (Homeobox domain-containing protein): (L4 larva Ce, in situ reporter) PMID:32814896
- daf-38 (G-protein coupled receptor daf-38): (Nematoda Life Stage, in situ reporter) PMID:22665789
- top-1 (DNA topoisomerase 1): (Nematoda Life Stage, in situ reporter) PMID:22452997
- cho-1 (High-affinity choline transporter 1): (Nematoda Life Stage, in situ reporter) PMID:26705699; (Nematoda Life Stage, in situ reporter) PMID:24353061
- ace-4 (Carboxylic ester hydrolase): (Nematoda Life Stage, in situ reporter) PMID:26705699
- kpc-1 (Furin-like protease kpc-1): (Nematoda Life Stage, in situ reporter) PMID:23932402
- ttll-11 (Tubulin polyglutamylase ttll-11): (Nematoda Life Stage, in situ reporter) PMID:29129530
- nphp-2 (ANK_REP_REGION domain-containing protein): (Nematoda Life Stage, in situ reporter) PMID:22393243
- ace-3 (Carboxylic ester hydrolase): (Nematoda Life Stage, in situ reporter) PMID:26705699
- lgc-38 (Gamma-aminobutyric acid receptor subunit beta): (Nematoda Life Stage, in situ reporter) PMID:27740909
- ceh-41 (Homeobox domain-containing protein): (L4 larva Ce, in situ reporter) PMID:32814896
- spg-20 (Inheritance of peroxisomes protein 1): (Nematoda Life Stage, in situ reporter) PMID:29301909
- asic-2 (Degenerin-like protein asic-2): (Nematoda Life Stage, in situ reporter) PMID:29301909
- lin-41 (Protein lin-41): (Nematoda Life Stage, expression assay) PMID:35622497
- lys-1 (Lysozyme-like protein 1): (Nematoda Life Stage, in situ reporter) PMID:12176330
- lag-2 (Protein lag-2): (Nematoda Life Stage, in situ reporter) PMID:18599512
- ceh-74 (Homeobox domain-containing protein): (L4 larva Ce, in situ reporter) PMID:32814896
- npr-10 (G-protein coupled receptors family 1 profile domain-containing protein): (Nematoda Life Stage, in situ reporter) PMID:34465863
- enpp-1 (Ectonucleotide pyrophosphatase/phosphodiesterase C27A7.1;NUC domain-containing protein): (Nematoda Life Stage, in situ reporter) PMID:35334227
- dma-1 (LRRCT domain-containing protein): (dauer larva Ce, in situ reporter) PMID:32997655
- ceh-38 (Homeobox protein ceh-38;One cut domain family member): (L4 larva Ce, in situ reporter) PMID:32814896
- ceh-100 (Homeobox domain-containing protein): (L4 larva Ce, expression assay) PMID:32814896
- unc-17 (Vesicular acetylcholine transporter unc-17): (Nematoda Life Stage, in situ reporter) PMID:24353061; (Nematoda Life Stage, in situ reporter) PMID:33378642; 1 more

Identifier: WBbt:0004537
Parent terms: is a IL2 neuron; is a head neuron; part of IL sensillum ventral right; part of anterior ganglion (post)
